METOPROLOL
Homo sapiens, Harmonizome dataset DGIdb Drug Targets 2026

A propanolamine that is 1-(propan-2-ylamino)propan-2-ol substituted by a 4-(2-methoxyethyl)phenoxy group at position 1. (Chemical Entities of Biological Interest Ontology, CHEBI_6904)

Link: https://dgidb.org/results?searchType=drug&searchTerms=METOPROLOL
Set type: drug
Association: protein-drug associations by data aggregation and curation
Measurement: association by data aggregation

Genes (13):
SNX9, OR10P1, SLC4A1, ZMAT4, SLC25A31, LRRC15, SEPTIN3, ADRB1, GRK5, PPARA, ADRA2C, ADRB2, CYP2D6
